microRNA set: LRRC61
Species: Homo sapiens
Database: miEAA, miRTarBase mature

microRNAs (2):
- hsa-miR-27b-3p
- hsa-miR-27a-3p
